Organism: Danio rerio
Source: FishEnrichr library Phenotype GeneRIF Predicted zscore
Set type: genes predicted for the term from their co-expression with genes already linked to it

Genes (104):
- ackr3b (atypical chemokine receptor 3b)
- cemip2 (cell migration inducing hyaluronidase 2)
- col4a6 (collagen, type IV, alpha 6)
- slit3 (slit homolog 3 (Drosophila))
- igf2bp1 (insulin like growth factor 2 mRNA binding protein 1)
- meox1 (mesenchyme homeobox 1)
- rpl36 (ribosomal protein L36)
- cldn5a (claudin 5a)
- hoxb1a (homeobox B1a)
- tnnt3a (troponin T type 3a (skeletal, fast))
- nr2e1 (nuclear receptor subfamily 2, group E, member 1)
- gli2b (GLI family zinc finger 2b)
- creb3l2 (cAMP responsive element binding protein 3 like 2)
- lfng (LFNG O-fucosylpeptide 3-beta-N-acetylglucosaminyltransferase)
- tnnt2c (troponin T2c, cardiac)
- efemp2a (EGF-like fibulin extracellular matrix protein 2a)
- fzd7a (frizzled class receptor 7a)
- col18a1a (collagen type XVIII alpha 1 chain a)
- nr2f1a (nuclear receptor subfamily 2, group F, member 1a)
- rock2a (rho-associated, coiled-coil containing protein kinase 2a)
- prtgb (protogenin homolog b (Gallus gallus))
- sox18 (SRY-box transcription factor 18)
- ephb4a (eph receptor B4a)
- cav1 (caveolin 1)
- cdh2 (cadherin 2, type 1, N-cadherin (neuronal))
- foxc1a (forkhead box C1a)
- yap1 (Yes1 associated transcriptional regulator)
- notch3 (notch receptor 3)
- smo (smoothened, frizzled class receptor)
- boc (BOC cell adhesion associated, oncogene regulated)
- cyp26c1 (cytochrome P450 family 26 subfamily C member 1)
- ajuba (ajuba LIM protein)
- dla (deltaA)
- nkx6-1 (NK6 homeobox 1)
- cdon (cell adhesion associated, oncogene regulated)
- tmem88a (transmembrane protein 88 a)
- meis1b (Meis homeobox 1 b)
- naca (nascent polypeptide associated complex subunit alpha)
- flncb (filamin C, gamma b (actin binding protein 280))
- hoxb8a (homeobox B8a)
- sulf1 (sulfatase 1)
- frem1b (Fras1 related extracellular matrix 1b)
- egfl7 (EGF like domain multiple 7)
- kdm6ba (lysine demethylase 6Ba)
- hoxc9a (homeobox C9a)
- zeb1b (zinc finger E-box binding homeobox 1b)
- angptl2b (angiopoietin like 2b)
- zbtb16a (zinc finger and BTB domain containing 16a)
- spry4 (sprouty homolog 4 (Drosophila))
- greb1 (growth regulating estrogen receptor binding 1)
- ascl1a (achaete-scute family bHLH transcription factor 1a)
- frem3 (Fras1 related extracellular matrix 3)
- vclb (vinculin b)
- isl2a (ISL LIM homeobox 2a)
- wls (Wnt ligand secretion mediator)
- amotl2a (angiomotin like 2a)
- myo1cb (myosin Ic, paralog b)
- col4a5 (collagen type IV alpha 5 chain)
- serpinh1b (serpin peptidase inhibitor, clade H (heat shock protein 47), member 1b)
- cdh5 (cadherin 5)
- znf503 (zinc finger protein 503)
- dag1 (dystroglycan 1)
- stab2 (stabilin 2)
- mmp15b (matrix metallopeptidase 15b)
- ephb4b (eph receptor B4b)
- myh10 (myosin, heavy chain 10, non-muscle)
- cdkn1ca (cyclin dependent kinase inhibitor 1Ca)
- nkx6-2 (NK6 homeobox 2)
- sec31a (SEC31 homolog A, COPII coat complex component)
- meis3 (myeloid ecotropic viral integration site 3)
- fras1 (Fraser extracellular matrix complex subunit 1)
- nes (nestin)
- nrarpa (NOTCH regulated ankyrin repeat protein a)
- fgfr2 (fibroblast growth factor receptor 2)
- sox9a (SRY-box transcription factor 9a)
- prdm12b (PR domain containing 12b)
- smyhc1 (slow myosin heavy chain 1)
- fbn3 (fibrillin 3)
- pou3f2b (POU class 3 homeobox 2b)
- hapln1a (hyaluronan and proteoglycan link protein 1a)
- ptch2 (patched 2)
- adgra2 (adhesion G protein-coupled receptor A2)
- smad1 (SMAD family member 1)
- lamb1a (laminin subunit beta 1a)
- gli2a (GLI family zinc finger 2a)
- neurog1 (neurogenin 1)
- cxcl12b (C-X-C motif chemokine ligand 12b)
- kdr (kinase insert domain receptor (a type III receptor tyrosine kinase))
- foxc1b (forkhead box C1b)
- lama5 (laminin subunit alpha 5)
- jam3b (junctional adhesion molecule 3b)
- mdka (midkine a)
- dlc (deltaC)
- dbx1b (developing brain homeobox 1b)
- dld (deltaD)
- hoxd4a (homeobox D4a)
- plod1a (procollagen-lysine, 2-oxoglutarate 5-dioxygenase 1a)
- lama1 (laminin subunit alpha 1)
- ascl1b (achaete-scute family bHLH transcription factor 1b)
- flt4 (fms related receptor tyrosine kinase 4)
- kdrl (kinase insert domain receptor like)
- hmcn2 (hemicentin 2)
- gli1 (GLI family zinc finger 1)
- epha4a (eph receptor A4a)

Gene set: hemangioblast cell differentiation
